Organism: Pseudomonas putida KT2440
Source: iModulonDB, dataset precise321
Method: independent component analysis of an RNA expression compendium
Expression variance explained: 0.31%

Member genes:
- soxD (PP_0324): sarcosine oxidase subunit delta [Amino acid transport and metabolism]
- opdP (PP_0883): glycine-glutamate dipeptide porin [Cell wall/membrane/envelope biogenesis]
- kgtP (PP_1400): Alpha-ketoglutarate permease [Amino acid transport and metabolism]
- PP_3392: conserved protein of unknown function [Function unknown]
- PP_3394: putative 3-hydroxy-3-methylglutaryl-CoA lyase [Amino acid transport and metabolism]
- PP_3592: Transcriptional regulator, RpiR family [Transcription]
- PP_3593: Amino acid ABC transporter, periplasmic binding protein [Amino acid transport and metabolism]
- PP_3594: Amino acid ABC transporter, membrane protein [Inorganic ion transport and metabolism]
- PP_3595: Amino acid ABC transporter, membrane protein [Inorganic ion transport and metabolism]
- amaD (PP_3596): D-lysine oxidase [Amino acid transport and metabolism]
- PP_3597: Amino-acid ABC transporter, ATP-binding protein [Amino acid transport and metabolism]

iModulon: AA transport iModulon
Function: Amino acid transportation
Category: Amino acid
